nhe2
Homo sapiens, Harmonizome dataset GeneRIF Biological Term Annotations

Set type: biological term
Association: gene-biological term associations from literature-supported statements describing functions of genes
Measurement: association by literature curation

Genes (11):
DRD5, PRKCD, EGR1, SLC9A1, MAPK3, SLC9A4, DRD1, SLC26A3, SLC9A2, SLC9A3, MAPK1
